Organism: Homo sapiens
Source: Harmonizome dataset PFOCR Pathway Figure Associations 2024
Set type: pathway
Association: protein-pathway associations extracted from figures in published literature
Measurement: association by literature curation

Genes (19):
- APC (APC regulator of Wnt signaling pathway)
- CCNE2 (cyclin E2)
- CDC45 (cell division cycle 45)
- CENPA (centromere protein A)
- DLGAP5 (DLG associated protein 5)
- H1-0 (H1.0 linker histone)
- IL6 (interleukin 6)
- KIF11 (kinesin family member 11)
- KIF2C (kinesin family member 2C)
- LARP1B (La ribonucleoprotein 1B)
- LMNB1 (lamin B1)
- MCM10 (minichromosome maintenance 10 replication initiation factor)
- MYB (MYB proto-oncogene, transcription factor)
- NDC80 (NDC80 kinetochore complex component)
- NFATC3 (nuclear factor of activated T cells 3)
- NUF2 (NUF2 component of NDC80 kinetochore complex)
- RRM2 (ribonucleotide reductase regulatory subunit M2)
- SPC25 (SPC25 component of NDC80 kinetochore complex)
- UBE2C (ubiquitin conjugating enzyme E2 C)

Gene set: PMC3146511__F6
Expression and Functional Roles of Angiopoietin-2 in Skeletal Muscles (Pathway Figure Optical Character Recognition, )
Study: PMC3146511
Link: https://pfocr.wikipathways.org/figures/PMC3146511__F6.html
